Organism: Mus musculus
Source: Alliance of Genome Resources disease annotations
Evidence codes: IEA electronic annotation

Associated genes (1):
- Trpv4 (transient receptor potential cation channel, subfamily V, member 4): implicated via orthology, IEA based on TRPV4 (Hsa)

Disease: spondylometaphyseal dysplasia Kozlowski type
A spondylometaphyseal dysplasia characterized by vetebral platyspondyly and overfaced pedicles, scoliosis, and mild metaphyseal abnormalities in the pelvis that has material basis in heterozygous mutation in the TRPV4 gene on chromosome 12q24.11.
Identifier: DOID:0111554
Synonyms: dysmorphism arthrogryposis skeletal maturation advanced; Jequier-Kozlowski syndrome; skeletal dysplasia Jequier-Kozlowski type; SMDK; SMD, Kozlowski Type
Parent terms: is a autosomal dominant disease; is a spondylometaphyseal dysplasia
